Disease: osteogenesis imperfecta type 15
Species: Xenopus laevis
Database: Alliance of Genome Resources disease annotations
Description: An osteogenesis imperfecta that has material basis in mutation in the WNT1 gene on chromosome 12q13.
Identifier: DOID:0110347
Synonyms: OI15; OI, type XV; osteogenesis imperfecta type XV
Parent terms: is a autosomal recessive disease; is a osteogenesis imperfecta
Evidence codes: IEA electronic annotation

Associated genes (2):
- wnt1.L (Wnt family member 1 L homeolog): implicated via orthology, IEA based on WNT1 (Hsa)
- wnt1.S (Wnt family member 1 S homeolog): implicated via orthology, IEA based on WNT1 (Hsa)
